Organism: Homo sapiens
Source: Harmonizome dataset GO Biological Process Annotations 2015
Set type: biological process

Genes (59):
- ADA (adenosine deaminase)
- AMPD3 (adenosine monophosphate deaminase 3)
- ASPDH (aspartate dehydrogenase domain containing)
- CAT (catalase)
- CNP (2',3'-cyclic nucleotide 3' phosphodiesterase)
- DERA (deoxyribose-phosphate aldolase)
- DUT (deoxyuridine triphosphatase)
- ENTPD4 (ectonucleoside triphosphate diphosphohydrolase 4)
- GALT (galactose-1-phosphate uridylyltransferase)
- GDA (guanine deaminase)
- GPX1 (glutathione peroxidase 1)
- HINT1 (histidine triad nucleotide binding protein 1)
- HPRT1 (hypoxanthine phosphoribosyltransferase 1)
- ITPA (inosine triphosphatase)
- MBD4 (methyl-CpG binding domain 4, DNA glycosylase)
- MGAT1 (alpha-1,3-mannosyl-glycoprotein 2-beta-N-acetylglucosaminyltransferase)
- MLYCD (malonyl-CoA decarboxylase)
- MPG (N-methylpurine DNA glycosylase)
- MUTYH (mutY DNA glycosylase)
- NT5C (5', 3'-nucleotidase, cytosolic)
- NT5C1A (5'-nucleotidase, cytosolic IA)
- NT5C2 (5'-nucleotidase, cytosolic II)
- NT5E (5'-nucleotidase ecto)
- NT5M (5',3'-nucleotidase, mitochondrial)
- NTHL1 (nth like DNA glycosylase 1)
- NUDT1 (nudix hydrolase 1)
- NUDT12 (nudix hydrolase 12)
- NUDT15 (nudix hydrolase 15)
- NUDT16 (nudix hydrolase 16)
- NUDT18 (nudix hydrolase 18)
- NUDT3 (nudix hydrolase 3)
- NUDT7 (nudix hydrolase 7)
- NUDT9 (nudix hydrolase 9)
- OGG1 (8-oxoguanine DNA glycosylase)
- PDE10A (phosphodiesterase 10A)
- PDE11A (phosphodiesterase 11A)
- PDE1A (phosphodiesterase 1A)
- PDE1B (phosphodiesterase 1B)
- PDE2A (phosphodiesterase 2A)
- PDE3A (phosphodiesterase 3A)
- PDE3B (phosphodiesterase 3B)
- PDE4A (phosphodiesterase 4A)
- PDE4B (phosphodiesterase 4B)
- PDE4C (phosphodiesterase 4C)
- PDE4D (phosphodiesterase 4D)
- PDE5A (phosphodiesterase 5A)
- PDE7A (phosphodiesterase 7A)
- PDE7B (phosphodiesterase 7B)
- PDE8A (phosphodiesterase 8A)
- PDE8B (phosphodiesterase 8B)
- PNP (purine nucleoside phosphorylase)
- PRTFDC1 (phosphoribosyl transferase domain containing 1)
- SAMHD1 (SAM and HD domain containing deoxynucleoside triphosphate triphosphohydrolase 1)
- SMUG1 (single-strand-selective monofunctional uracil-DNA glycosylase 1)
- TDG (thymine DNA glycosylase)
- UNG (uracil DNA glycosylase)
- UPP1 (uridine phosphorylase 1)
- UPP2 (uridine phosphorylase 2)
- XDH (xanthine dehydrogenase)

Gene set: nucleotide catabolic process
The chemical reactions and pathways resulting in the breakdown of nucleotides, any nucleoside that is esterified with (ortho)phosphate or an oligophosphate at any hydroxyl group on the glycose moiety; may be mono-, di- or triphosphate; this definition includes cyclic-nucleotides (nucleoside cyclic phosphates). (Gene Ontology, GO_0009166)
Link: http://amigo.geneontology.org/amigo/term/GO:0009166
